ribosomal subunit export from nucleus (GO:0000054)
Homo sapiens, miEAA, GO Annotations indirect mature

microRNAs (177):
hsa-miR-181a-5p, hsa-miR-24-3p, hsa-miR-4538, hsa-miR-193b-3p, hsa-miR-575, hsa-miR-149-3p, hsa-miR-29c-3p, hsa-miR-1250-5p, hsa-miR-181b-5p, hsa-miR-4728-5p, hsa-miR-548z, hsa-miR-3148, hsa-miR-4755-3p, hsa-miR-3122, hsa-miR-10a-3p, hsa-miR-153-5p, hsa-miR-3689b-3p, hsa-miR-1273h-5p, hsa-miR-22-5p, hsa-miR-130a-3p, hsa-miR-92b-3p, hsa-miR-615-3p, hsa-miR-17-5p, hsa-miR-3689a-3p, hsa-miR-526b-3p,
hsa-miR-4696, hsa-miR-519b-3p, hsa-miR-454-3p, hsa-miR-548am-3p, hsa-miR-6833-5p, hsa-miR-217-5p, hsa-miR-654-5p, hsa-miR-3190-3p, hsa-miR-1468-3p, hsa-miR-6794-3p, hsa-miR-301b-3p, hsa-miR-155-3p, hsa-miR-488-3p, hsa-miR-519c-3p, hsa-miR-6791-3p, hsa-miR-4295, hsa-miR-3913-5p, hsa-miR-548c-3p, hsa-miR-17-3p, hsa-miR-1279, hsa-miR-548an, hsa-miR-664b-3p, hsa-miR-887-5p, hsa-miR-579-3p, hsa-miR-548aw,
hsa-miR-1260b, hsa-miR-548j-3p, hsa-miR-1236-3p, hsa-miR-6730-5p, hsa-miR-16-5p, hsa-let-7b-5p, hsa-miR-451b, hsa-miR-944, hsa-miR-383-3p, hsa-miR-125b-2-3p, hsa-miR-106b-5p, hsa-miR-186-5p, hsa-miR-1250-3p, hsa-miR-519d-5p, hsa-miR-2054, hsa-miR-548aj-3p, hsa-miR-4457, hsa-miR-548bb-3p, hsa-miR-20a-5p, hsa-miR-519d-3p, hsa-miR-3613-3p, hsa-miR-30c-1-3p, hsa-miR-548e-5p, hsa-miR-6835-3p, hsa-miR-3180-5p,
hsa-miR-4676-5p, hsa-miR-4671-5p, hsa-miR-29b-3p, hsa-miR-548t-5p, hsa-miR-6788-5p, hsa-miR-30c-2-3p, hsa-miR-6780a-5p, hsa-miR-6715b-3p, hsa-miR-29a-3p, hsa-miR-548g-5p, hsa-miR-19b-3p, hsa-miR-30b-5p, hsa-miR-3616-5p, hsa-miR-573, hsa-miR-23b-3p, hsa-miR-577, hsa-miR-500a-3p, hsa-miR-19a-3p, hsa-miR-6779-5p, hsa-miR-548aq-3p, hsa-miR-92a-3p, hsa-miR-664a-3p, hsa-miR-1228-5p, hsa-miR-106a-5p, hsa-miR-192-5p,
hsa-miR-301a-3p, hsa-miR-520a-5p, hsa-miR-548h-3p, hsa-miR-93-5p, hsa-miR-483-3p, hsa-miR-548x-3p, hsa-miR-4282, hsa-miR-3120-3p, hsa-miR-6883-5p, hsa-miR-130b-3p, hsa-miR-5700, hsa-miR-203a-3p, hsa-miR-30e-5p, hsa-miR-513b-5p, hsa-miR-339-5p, hsa-miR-30c-5p, hsa-miR-20b-5p, hsa-miR-197-3p, hsa-miR-548aj-5p, hsa-miR-125a-5p, hsa-miR-6785-5p, hsa-miR-6799-5p, hsa-miR-155-5p, hsa-miR-30a-5p, hsa-miR-548ah-3p,
hsa-miR-1233-5p, hsa-miR-6807-3p, hsa-miR-4657, hsa-miR-548d-3p, hsa-miR-541-3p, hsa-miR-552-5p, hsa-miR-4645-5p, hsa-miR-3689c, hsa-miR-519a-3p, hsa-miR-3662, hsa-miR-205-5p, hsa-miR-4495, hsa-miR-548x-5p, hsa-miR-6124, hsa-miR-30b-3p, hsa-miR-6766-5p, hsa-miR-485-5p, hsa-miR-505-3p, hsa-miR-30d-5p, hsa-miR-484, hsa-miR-181d-5p, hsa-miR-181c-5p, hsa-miR-548f-5p, hsa-miR-548ac, hsa-miR-299-3p,
hsa-miR-320a-3p, hsa-miR-6757-3p, hsa-miR-6858-3p, hsa-miR-5681a, hsa-miR-4760-3p, hsa-miR-3666, hsa-miR-5696, hsa-miR-548ae-3p, hsa-miR-6513-5p, hsa-miR-4453, hsa-miR-6756-5p, hsa-miR-4491, hsa-miR-4673, hsa-miR-1245b-3p, hsa-miR-324-5p, hsa-miR-6829-3p, hsa-miR-525-5p, hsa-miR-548az-5p, hsa-miR-450a-1-3p, hsa-miR-149-5p, hsa-miR-5683, hsa-miR-302c-5p, hsa-miR-382-5p, hsa-miR-7106-5p, hsa-miR-224-5p,
hsa-miR-31-3p, hsa-miR-744-5p
